# cardiac ventricle morphogenesis (GO:0003208)

Organism: Homo sapiens
Source: miEAA, GO Annotations indirect mature

microRNAs (168):
hsa-let-7b-5p hsa-miR-1-3p hsa-miR-101-3p hsa-miR-10b-5p hsa-miR-1203 hsa-miR-1207-5p hsa-miR-1225-3p hsa-miR-1228-5p hsa-miR-125a-5p hsa-miR-1264 hsa-miR-1277-3p hsa-miR-128-3p hsa-miR-129-5p hsa-miR-1304-3p hsa-miR-1307-3p hsa-miR-130a-3p hsa-miR-135a-5p hsa-miR-135b-5p hsa-miR-139-5p hsa-miR-143-5p hsa-miR-144-3p hsa-miR-146a-5p hsa-miR-148b-3p hsa-miR-15a-5p hsa-miR-15b-5p
hsa-miR-16-5p hsa-miR-181a-5p hsa-miR-1827 hsa-miR-183-3p hsa-miR-1909-3p hsa-miR-1915-3p hsa-miR-195-5p hsa-miR-200b-3p hsa-miR-200c-3p hsa-miR-204-5p hsa-miR-208a-5p hsa-miR-208b-5p hsa-miR-211-5p hsa-miR-214-3p hsa-miR-2276-3p hsa-miR-2276-5p hsa-miR-23b-3p hsa-miR-24-3p hsa-miR-25-5p hsa-miR-26b-5p hsa-miR-27b-3p hsa-miR-296-5p hsa-miR-30a-3p hsa-miR-30a-5p hsa-miR-30b-5p
hsa-miR-30c-5p hsa-miR-30d-5p hsa-miR-30e-5p hsa-miR-3121-5p hsa-miR-3135b hsa-miR-3180 hsa-miR-3180-3p hsa-miR-3196 hsa-miR-326 hsa-miR-335-3p hsa-miR-335-5p hsa-miR-339-3p hsa-miR-342-5p hsa-miR-345-3p hsa-miR-34a-5p hsa-miR-34b-3p hsa-miR-34c-5p hsa-miR-3619-5p hsa-miR-363-3p hsa-miR-3652 hsa-miR-3655 hsa-miR-3691-5p hsa-miR-375-3p hsa-miR-376b-5p hsa-miR-376c-5p
hsa-miR-3929 hsa-miR-3943 hsa-miR-410-3p hsa-miR-424-5p hsa-miR-4279 hsa-miR-4284 hsa-miR-4291 hsa-miR-4313 hsa-miR-4326 hsa-miR-4430 hsa-miR-4436b-5p hsa-miR-4452 hsa-miR-4469 hsa-miR-4478 hsa-miR-4485-5p hsa-miR-449a hsa-miR-452-5p hsa-miR-4533 hsa-miR-4635 hsa-miR-4638-5p hsa-miR-4649-3p hsa-miR-4676-3p hsa-miR-4690-3p hsa-miR-4693-5p hsa-miR-4695-3p
hsa-miR-4699-3p hsa-miR-4722-5p hsa-miR-4726-3p hsa-miR-4733-5p hsa-miR-4743-5p hsa-miR-4752 hsa-miR-4755-5p hsa-miR-4763-3p hsa-miR-4768-3p hsa-miR-4772-3p hsa-miR-4781-5p hsa-miR-4793-5p hsa-miR-485-5p hsa-miR-486-3p hsa-miR-497-5p hsa-miR-5006-3p hsa-miR-504-3p hsa-miR-5088-3p hsa-miR-5092 hsa-miR-515-5p hsa-miR-5196-3p hsa-miR-519d-5p hsa-miR-519e-5p hsa-miR-5685 hsa-miR-5695
hsa-miR-5698 hsa-miR-5701 hsa-miR-6079 hsa-miR-6081 hsa-miR-6125 hsa-miR-6165 hsa-miR-623 hsa-miR-627-3p hsa-miR-642a-5p hsa-miR-6499-3p hsa-miR-6512-5p hsa-miR-658 hsa-miR-665 hsa-miR-668-5p hsa-miR-6716-5p hsa-miR-6721-5p hsa-miR-6722-3p hsa-miR-6741-3p hsa-miR-6761-3p hsa-miR-6764-5p hsa-miR-6783-5p hsa-miR-6787-3p hsa-miR-6808-5p hsa-miR-6816-5p hsa-miR-6818-3p
hsa-miR-6823-5p hsa-miR-6833-5p hsa-miR-6838-5p hsa-miR-6840-3p hsa-miR-6880-3p hsa-miR-6884-5p hsa-miR-6892-3p hsa-miR-6893-5p hsa-miR-7160-5p hsa-miR-761 hsa-miR-765 hsa-miR-8056 hsa-miR-892c-3p hsa-miR-9-5p hsa-miR-922 hsa-miR-93-3p hsa-miR-935 hsa-miR-940
